Organism: Homo sapiens
Source: Enrichr library Virus-Host PPI P-HIPSTer 2020
Set type: human proteins that interact, or are predicted to interact, with a virus or viral protein
Resource: http://phipster.org/

Genes (38):
- SUMO2 (small ubiquitin like modifier 2)
- STAT1 (signal transducer and activator of transcription 1)
- YWHAE (tyrosine 3-monooxygenase/tryptophan 5-monooxygenase activation protein epsilon)
- APP (amyloid beta precursor protein)
- LILRB1 (leukocyte immunoglobulin like receptor B1)
- YWHAB (tyrosine 3-monooxygenase/tryptophan 5-monooxygenase activation protein beta)
- GGA2 (golgi associated, gamma adaptin ear containing, ARF binding protein 2)
- YWHAG (tyrosine 3-monooxygenase/tryptophan 5-monooxygenase activation protein gamma)
- PFAS (phosphoribosylformylglycinamidine synthase)
- SFN (stratifin)
- AP2A1 (adaptor related protein complex 2 subunit alpha 1)
- AP1B1 (adaptor related protein complex 1 subunit beta 1)
- YWHAZ (tyrosine 3-monooxygenase/tryptophan 5-monooxygenase activation protein zeta)
- BRCA1 (BRCA1 DNA repair associated)
- ATM (ATM serine/threonine kinase)
- EP300 (EP300 lysine acetyltransferase)
- FN1 (fibronectin 1)
- VHL (von Hippel-Lindau tumor suppressor)
- ICAM1 (intercellular adhesion molecule 1)
- BAG3 (BAG cochaperone 3)
- GRB2 (growth factor receptor bound protein 2)
- GGA3 (golgi associated, gamma adaptin ear containing, ARF binding protein 3)
- SRC (SRC proto-oncogene, non-receptor tyrosine kinase)
- CD8A (CD8 subunit alpha)
- AP1G1 (adaptor related protein complex 1 subunit gamma 1)
- AP2B1 (adaptor related protein complex 2 subunit beta 1)
- YWHAH (tyrosine 3-monooxygenase/tryptophan 5-monooxygenase activation protein eta)
- CSNK2A1 (casein kinase 2 alpha 1)
- STAT3 (signal transducer and activator of transcription 3)
- YWHAQ (tyrosine 3-monooxygenase/tryptophan 5-monooxygenase activation protein theta)
- VCAM1 (vascular cell adhesion molecule 1)
- AP1G2 (adaptor related protein complex 1 subunit gamma 2)
- NPM1 (nucleophosmin 1)
- CTNNB1 (catenin beta 1)
- GGA1 (golgi associated, gamma adaptin ear containing, ARF binding protein 1)
- AP2A2 (adaptor related protein complex 2 subunit alpha 2)
- CD55 (CD55 molecule (Cromer blood group))
- B2M (beta-2-microglobulin)

Set: Encephalomyocarditis virus excised_polyprotein 1..1044
